Stromal cell, Kidney
Mus musculus, CellMarker 2.0

Cell Ontology: CL:0000499
Papers: Single-Cell Profiling of AKI in a Murine Model Reveals Novel Transcriptional Signatures, Profibrotic Phenotype, and Epithelial-to-Stromal Crosstalk. Journal of the American Society of Nephrology : JASN 2020 (PMID 33115917) | Single cell regulatory landscape of the mouse kidney highlights cellular differentiation programs and disease targets. Nature communications 2021 (PMID 33859189)
Tissue: Kidney
Condition: normal

Marker genes (2):
- Col3a1 (collagen, type III, alpha 1): experiment (PMID 33859189)
- Pdgfrb (platelet derived growth factor receptor, beta polypeptide): experiment (PMID 33115917)
